Organism: Homo sapiens
Source: Probes & Drugs

Targets (11):
- SLC6A4 (solute carrier family 6 member 4): biochemical pActivity 4.57
- GRIN2C (glutamate ionotropic receptor NMDA type subunit 2C): negative allosteric modulator, antagonist; biochemical pActivity 6.18; drug target
- GRIN2D (glutamate ionotropic receptor NMDA type subunit 2D): negative allosteric modulator, antagonist; biochemical pActivity 6.18; drug target
- EEF2 (eukaryotic translation elongation factor 2): inhibitor
- GRIN1 (glutamate ionotropic receptor NMDA type subunit 1): biochemical pActivity 6.1
- GRIN2A (glutamate ionotropic receptor NMDA type subunit 2A): negative allosteric modulator, antagonist; biochemical pActivity 6.18; drug target
- OPRK1 (opioid receptor kappa 1): biochemical pActivity 4.89
- GRIN2B (glutamate ionotropic receptor NMDA type subunit 2B): negative allosteric modulator, antagonist; biochemical pActivity 6.18; drug target
- GRIN3A (glutamate ionotropic receptor NMDA type subunit 3A): negative allosteric modulator, antagonist; biochemical pActivity 6.18; drug target
- BDNF (brain derived neurotrophic factor): agonist
- GRIN3B (glutamate ionotropic receptor NMDA type subunit 3B): negative allosteric modulator, antagonist; biochemical pActivity 6.18; drug target

Compound: esketamine
